E4F1 (Homo sapiens): relations recorded in MSigDB transcription factor motif sets

E4F1 controls expression of AAMP; ABCC1; ABCF3; ADAM10; ADAMTS3; ADIG; ADIPOR1; ADNP; ADNP2; ADPGK; ADRB2; AFF4; AGPAT1; AKIRIN1; ALDOC; ALKBH5; AMD1; ANK2; ANKRD17; ANKS1A; ANKS1B; ANXA7; ARF4; ARFGEF1; ARG2.
E4F1 controls expression of ARHGAP44; ARIH1; ARL2; ARL4D; ARMCX6; ARTN; ATAD5; ATAT1; ATF1; ATG5; ATL1; ATP10D; ATP2A2; ATP6AP2; ATP6V0C; ATP6V0D1; ATP6V1A; AZIN1; B3GALT2; BAP1; BCL11A; BCL11B; BCL2L11; BCL2L13; BCS1L.
E4F1 controls expression of BECN1; BEX1; BEX3; BHLHE40; BLVRB; BOD1L2; BRAF; BRCA2; BTAF1; C11orf87; C1QTNF7; C1orf122; C1orf21; C1orf35; C1orf43; C2orf49; C6orf62; CA10; CAAP1; CABP1; CAGE1; CALCRL; CALD1; CALM2; CALY.
E4F1 controls expression of CARF; CASK; CBX3; CBX8; CBY2; CCDC186; CCDC24; CCDC59; CCER1; CCN1; CCND2; CCNI; CCNT1; CCT6B; CD160; CD2AP; CDC14B; CDC26; CDK2AP2; CDKN1A; CDX2; CELF6; CEP44; CEP55; CEP57.
E4F1 controls expression of CEP83; CFAP68; CHD5; CHGB; CHMP1B; CHPF; CHUK; CIAO1; CKB; CLDN3; CLDN6; CLDN7; CLSTN3; CMSS1; CMTR1; CNPPD1; CNTROB; COL4A5; COL4A6; COPS2; COQ10A; CREB1; CRELD1; CRH; CRY2.
E4F1 controls expression of CSDE1; CSTF3; CTC1; CTCF; CTDSP1; CTIF; CUL5; CXADR; CXCL16; CYB5D2; CYP51A1; CYSTM1; DACT1; DBF4; DCAF11; DCTN3; DCUN1D4; DDX3X; DDX3Y; DDX50; DDX51; DDX6; DEPDC4; DHX29; DHX36.
E4F1 controls expression of DIABLO; DLST; DMTF1; DMTN; DNAJA1; DNAJA4; DNAJB4; DNAJC27; DNAJC9; DNM3; DNTTIP1; DOCK9; DPF3; DPH3; DRD4; DSG2; DST; DUSP1; DUSP4; DUSP5; E2F5; EDEM1; EGR1; EGR2; EGR3.
E4F1 controls expression of EGR4; EHD4; EIF1; EIF4A1; EIF5A; ELK4; ELL2; ELMOD1; ELOVL5; EMSY; EN2; ENDOV; ENKUR; ENSA; ENTPD4; EPB41; EPC1; EPHA2; ERC1; ERF; ERLIN1; ETF1; EVA1C; EVX1; FAM117B.
E4F1 controls expression of FAM217B; FAM50A; FAM76B; FAU; FBXL2; FBXO28; FBXO8; FDX1; FGF14; FGF9; FHOD1; FIZ1; FKBP7; FLRT3; FLT1; FLT3; FOSB; FOXA1; FOXD3; FOXRED1; FSTL5; FXR2; FZD7; G3BP2; GAK.
E4F1 controls expression of GALK2; GDNF; GEM; GGA1; GGT7; GIGYF2; GJD2; GK; GLI1; GLOD4; GLYR1; GMPPB; GNAS; GNB1; GNB2; GNG4; GNL1; GNL2; GNL3; GOLGA2; GOLGA5; GPALPP1; GPBP1; GPC6; GPR3.
E4F1 controls expression of GRB2; GRIN2B; GRK6; GRM3; GRPR; GRWD1; GSKIP; GSTCD; GTF2A1; GTF2F1; GTF3C1; H3C1; H4C1; H4C5; H4C8; HABP4; HAPLN1; HDAC6; HDX; HERPUD2; HEXIM1; HIC2; HK2; HM13; HMBS.
E4F1 controls expression of HMGB1; HMOX2; HNRNPA2B1; HNRNPH1; HOXA1; HOXA3; HOXA9; HOXB3; HOXC10; HOXC11; HS3ST3A1; HS6ST2; HTN1; ID1; IDH3G; IER3; IFT57; IKBKB; IL1RAPL2; IL22; IL6; ILRUN; ING4; IPO11; IRF2BPL.
E4F1 controls expression of IRX6; ISCU; ISG20L2; ITFG2; JADE1; JOSD1; JUNB; JUND; KAT5; KAT7; KAT8; KCNA2; KCNA6; KCNQ5; KDELR1; KDELR2; KDELR3; KDM2A; KIAA0825; KIF17; KIF1B; KIRREL3; KISS1; KLF9; KLHL1.
E4F1 controls expression of KLHL12; KLHL7; KNL1; KTN1; KYAT1; LCMT1; LCMT2; LDAH; LENG9; LETM2; LGR5; LHX5; LINC03040; LMBRD1; LMTK2; LRP8; LRRC59; LRRTM1; LTBP1; MAF; MAFF; MAOA; MAP1A; MAP1LC3A; MAP3K10.
E4F1 controls expression of MAP3K13; MAPK6; MARCHF6; MAST1; MASTL; MBNL1; MCAM; MED15; METTL25; METTL25B; MIEN1; MINK1; MIR22HG; MIR9-1HG; MLF2; MLLT10; MORF4L2; MRC2; MRM3; MRPL49; MRPS18B; MRRF; MSANTD2; MTF1; MTHFD1L.
E4F1 controls expression of MTREX; MYL6; MYNN; MYO1E; NAA30; NAA50; NAB2; NAP1L2; NAT14; NCAPH; NDEL1; NDUFA10; NDUFA13; NDUFB2; NDUFV1; NDUFV1-DT; NEDD9; NEK1; NEURL1; NEUROD2; NEUROD6; NF1; NFKB2; NINJ1; NIT1.
E4F1 controls expression of NKX2-2; NKX2-3; NMNAT2; NMRAL1; NOC4L; NOL4; NOLC1; NOS1; NR1H2; NR2C1; NR3C1; NR4A1; NR6A1; NRK; NT5C3A; NTMT1; NTN4; NTRK2; NUBPL; NUFIP1; NUMBL; NUP42; NUP98; ODF2; OGDH.
E4F1 controls expression of OLAH; ORAI3; ORMDL3; OSBP; OSR1; OXNAD1; PAFAH1B1; PAK2; PAK3; PAN2; PAQR9; PBRM1; PCDH10; PCDH7; PCIF1; PCNP; PCSK2; PDE7A; PDLIM3; PDP1; PDPR; PDXDC1; PDZD7; PDZD8; PELI3.
E4F1 controls expression of PEPD; PER1; PEX11G; PFAS; PFDN2; PHACTR3; PHC1; PHF20; PHF7; PHF8; PHLPP1; PHOSPHO1; PIAS4; PICK1; PITPNM1; PITX2; PKIB; PKP4; PLCD3; PLEKHH3; PLK2; PLK4; PLPBP; PNKD; PNMA3.
E4F1 controls expression of PNMA6A; PNRC1; POLB; POLDIP3; POLR2A; PPARGC1A; PPIL4; PPM1A; PPP1R10; PPP1R11; PPP1R15A; PPP1R3D; PPP2R1A; PPP2R2A; PPP2R2B; PPP6C; PRDM13; PRKACA; PRKACB; PRKAG1; PRKAR2A; PRPF4; PRPF6; PRR3; PSENEN.
E4F1 controls expression of PSMB8; PSMD12; PSME3; PTCH1; PTGES3; PTGR3; PTH2; PTMA; PTOV1; PTP4A1; PTPN23; PTRH2; PURB; QRICH1; R3HCC1L; RAB18; RAB1A; RAB2A; RAB3A; RAB5C; RAB6A; RAB7A; RABL6; RAD51C; RANBP2.
E4F1 controls expression of RASD1; RASGRF1; RBBP6; RBBP7; RBBP8; RBM18; RBMS2; RBP5; RCAN1; RCE1; RELA; RELB; RERE; RETREG2; RFC4; RFT1; RFX1; RFX5; RHOBTB1; RING1; RIOK1; RIPK4; RLF; RLIM; RNF141.
E4F1 controls expression of RNF40; RNF44; RNF5; RNF7; RPL13A; RPL18; RPL41; RPRD1A; RPS6KA3; RUNDC3A; RUSC1; RUSC1-AS1; S1PR2; SACM1L; SALL1; SAMD10; SARAF; SART3; SATB2; SCAMP5; SCG2; SEC22A; SEC24B; SEC63; SECISBP2.
E4F1 controls expression of SECISBP2L; SELENOK; SEMA3B; SENP2; SENP3; SERINC1; SERINC2; SETX; SEZ6L2; SF1; SGIP1; SH2D2A; SHC3; SHISA6; SIK1; SKIDA1; SKP1; SLC18A2; SLC20A2; SLC25A25; SLC25A3; SLC25A37; SLC25A40; SLC30A5; SLC31A1.
E4F1 controls expression of SLC34A3; SLC36A3; SLC38A2; SLC39A13; SLC66A2; SLC6A15; SLC6A4; SLC9A5; SMARCA1; SMARCA5; SMARCD1; SMARCE1; SMS; SOAT1; SOX10; SOX9; SPAG4; SPATA2; SPATA2L; SPATA7; SPHK2; SPINK5; SPTBN4; SRCIN1; SRGN.
E4F1 controls expression of SRPRA; SRSF1; SRSF5; SSBP3; SSR4; SSTR2; ST8SIA4; STAG1; STAMBP; STAT3; STT3A; STX5; STXBP3; SUCO; SULT4A1; SUMO1; SVBP; SYNGR3; SYNJ1; TACR1; TAF10; TAF11; TAFA1; TAGLN2; TAX1BP1.
E4F1 controls expression of TBC1D23; TBRG4; TBX20; TBX5; TCEAL1; TCEAL9; TERF2; TEX14; TFCP2; TFIP11; TFRC; TGFB2; THADA; THNSL1; THRA; TLE3; TLNRD1; TMEFF1; TMEM127; TMEM165; TMEM175; TMEM187; TMEM243; TMEM263; TMEM59L.
E4F1 controls expression of TMEM86A; TMEM9B; TNFAIP1; TNFAIP8; TNFSF12; TNFSF12-TNFSF13; TNKS; TNKS2; TOMM40; TOR1AIP1; TP53INP2; TPT1; TRA2B; TRAP1; TRAPPC1; TRIB1; TRIM39; TRMT61B; TRPC1; TSC22D2; TSC22D3; TSG101; TSHZ2; TSPAN13; TSPAN7.
E4F1 controls expression of TSPYL5; TSSK6; U2AF1L4; UBA52; UBAP1; UBB; UBE2D3; UBE2H; UBQLN2; UBR4; UBR5; UFC1; UMPS; USP2; USP48; USP8; VAMP2; VCPKMT; VIP; VIS1; VMP1; VPS37B; WDR1; WDR48; WDR81.
E4F1 controls expression of WFDC3; WNT10A; WSB1; XBP1; XPNPEP1; XRCC2; YIPF6; YJU2B; YME1L1; YRDC; YTHDC1; YWHAG; ZBTB11; ZBTB20; ZBTB21; ZBTB4; ZBTB7A; ZC3H10; ZCCHC24; ZCCHC9; ZEB2; ZER1; ZFR; ZFY; ZMYND15.
E4F1 controls expression of ZNF184; ZNF23; ZNF24; ZNF367; ZNF462; ZNF524; ZNF644; ZNF687; ZNF711; ZNF830; ZZEF1.
E4F1 has its expression controlled by CREB1; HOXA9; MEIS1; MYB; PAX3; SP1.